RBM22 (Homo sapiens): relations recorded in MSigDB transcription factor motif sets

RBM22 has its expression controlled by ELK1; GABPA; GABPB2.